familial adult myoclonic epilepsy 7
Saccharomyces cerevisiae S288C, Alliance of Genome Resources disease annotations

A familial adult myoclonic epilepsy that has material basis in a heterozygous 5-bp repeat expansion in the RAPGEF2 gene on chromosome 4q32.1.

Identifier: DOID:0111694
Synonyms: BAFME7; BENIGN ADULT FAMILIAL MYOCLONIC EPILEPSY 7; FAME7; familial cortical myoclonic tremor and epilepsy 7; familial cortical myoclonic tremor with epilepsy 7; FCMTE7
Parent terms: is a autosomal dominant disease; is a familial adult myoclonic epilepsy
Evidence codes: IEA electronic annotation

Associated genes (1):
- LTE1 (mitotic regulator LTE1): implicated via orthology, IEA based on RAPGEF2 (Hsa)
